Relations of Homo sapiens GNG12 in curated interaction databases, through Pathway Commons

GNG12 interacts with ACTC1 (BioGRID) [PMID 30890647]; ADRB2 (BioGRID) [PMID 23798571]; ANLN (BioGRID) [PMID 31586073]; BANP (BioGRID) [PMID 33961781]; BCKDK (IntAct/BioGRID) [PMID 32707033]; BLK (IntAct/BioGRID) [PMID 25852190]; BMI1 (IntAct) [PMID 34316702]; BSG (BioGRID) [PMID 34709727]; BTF3 (BioGRID) [PMID 33644029]; CAPN1 (HPRD) [PMID 7493986]; CAT (IntAct/BioGRID) [PMID 29568061]; CBL (BioGRID) [PMID 36470425]; CBX1 (IntAct/BioGRID) [PMID 20360068]; CCNF (BioGRID) [PMID 33729478]; CD274 (BioGRID) [PMID 32941674]; CD81 (IntAct) [PMID 32900848]; CDKL2 (IntAct/BioGRID) [PMID 32707033]; CDKN1A (IntAct/BioGRID) [PMID 30833792]; CFTR (IntAct) [PMID 29924966]; CHMP4B (BioGRID) [PMID 31586073]; CLEC4D (BioGRID) [PMID 34709727]; CLEC4E (BioGRID) [PMID 34709727]; CLUAP1 (BioGRID) [PMID 29615496]; COPE (BioGRID) [PMID 27684187]; CSNK1G1 (IntAct/BioGRID) [PMID 32707033].
GNG12 interacts with CYB5A (BioGRID) [PMID 31536960]; DDX39B (BioGRID) [PMID 27684187]; DOT1L (BioGRID) [PMID 35850772]; DUSP4 (IntAct/BioGRID) [PMID 31980649]; ECT2 (BioGRID) [PMID 31586073]; EIF4A2 (IntAct) [PMID 17353931]; EPHA1 (IntAct/BioGRID) [PMID 35384245]; EPHA2 (IntAct/BioGRID) [PMID 35384245]; ESR2 (BioGRID) [PMID 29509190]; FHIP2A (IntAct) [PMID 34882091]; FHL2 (IntAct/BioGRID) [PMID 21988832, 25416956, 31515488, 32296183]; FLNA (IntAct/BioGRID) [PMID 26496610]; FLOT1 (BioGRID) [PMID 22939629]; FLOT2 (BioGRID) [PMID 22939629]; GNA13 (BioGRID) [PMID 33961781]; GNAQ (BioGRID) [PMID 33961781]; GNB1 (IntAct/BioGRID/HPRD) [PMID 12486123, 12782285, 16301321, 19168127, 26496610, 35271311]; GNB2 (BioGRID/HPRD) [PMID 10409705, 12486123, 19168127, 19376773, 23326349, 37689310]; GNB3 (BioGRID/HPRD) [PMID 12486123, 19168127, 22940628]; GNB4 (BioGRID/HPRD) [PMID 10409705, 12486123, 12782285]; GNG10 (HPRD) [PMID 12486123]; GNG11 (HPRD) [PMID 12486123]; GNG13 (HPRD) [PMID 12486123]; GNG2 (HPRD) [PMID 12486123]; GNG3 (HPRD) [PMID 12486123].
GNG12 interacts with GNG4 (HPRD) [PMID 12486123]; GNG5 (HPRD) [PMID 12486123]; GNG8 (HPRD) [PMID 12486123]; GNGT1 (HPRD) [PMID 12486123]; GNGT2 (HPRD) [PMID 12486123]; GSK3B (IntAct/BioGRID) [PMID 32707033]; HASPIN (IntAct/BioGRID) [PMID 32707033]; HDAC6 (BioGRID) [PMID 35676659]; HDAC7 (IntAct/BioGRID) [PMID 32296183]; HNRNPL (BioGRID) [PMID 28611215]; HSCB (IntAct/BioGRID) [PMID 28380382]; HSPA8 (BioGRID) [PMID 32687490]; IFITM1 (BioGRID) [PMID 34709727]; IFITM3 (BioGRID) [PMID 34709727]; INSRR (IntAct/BioGRID) [PMID 35384245]; KCTD2 (BioGRID) [PMID 34342229]; KCTD5 (BioGRID) [PMID 34342229]; KIF14 (BioGRID) [PMID 31586073]; KIF20A (BioGRID) [PMID 31586073]; KIF23 (BioGRID) [PMID 31586073]; KLF16 (IntAct/BioGRID) [PMID 35140242]; LACC1 (BioGRID) [PMID 33961781]; MED20 (IntAct/BioGRID) [PMID 25281560]; MED23 (IntAct/BioGRID) [PMID 25281560]; MEF2A (BioGRID) [PMID 23326349].
GNG12 interacts with MEN1 (BioGRID) [PMID 35850772]; MET (BioGRID) [PMID 22939629]; MOSPD2 (BioGRID) [PMID 33961781]; MYC (BioGRID) [PMID 35013218]; MYCN (BioGRID) [PMID 35013218]; MYH9 (IntAct/BioGRID) [PMID 26496610]; NIPSNAP2 (BioGRID) [PMID 31536960]; NME2 (HPRD) [PMID 12486123]; NUPR1 (BioGRID) [PMID 32780723]; PAN2 (BioGRID) [PMID 23398456]; PDCL (BioGRID) [PMID 33961781]; PFKFB4 (BioGRID) [PMID 33961781]; PIM3 (IntAct/BioGRID) [PMID 32707033]; PKM (BioGRID) [PMID 26344197]; PLK4 (BioGRID) [PMID 27872092]; PMAIP1 (BioGRID) [PMID 32913203]; PRC1 (BioGRID) [PMID 31586073]; RAD18 (BioGRID) [PMID 27377895]; RAP1A (BioGRID) [PMID 22939629]; RHOB (BioGRID) [PMID 31871319]; RIPK3 (IntAct) [PMID 14743216]; RNF38 (BioGRID) [PMID 35568845]; SEPTIN9 (BioGRID) [PMID 30975701]; SLC12A2 (BioGRID) [PMID 26344197]; TBP (BioGRID) [PMID 23326349].
GNG12 interacts with TFCP2 (BioGRID) [PMID 31501420]; TMPRSS2 (BioGRID) [PMID 34709727]; TOP3B (BioGRID) [PMID 34709727]; TRIM31 (BioGRID) [PMID 34650049]; TUBA1B (HPRD) [PMID 12486123]; TWF1 (IntAct/BioGRID) [PMID 32707033]; UBE2O (BioGRID) [PMID 36273042]; USP14 (BioGRID) [PMID 30425250]; VIRMA (BioGRID) [PMID 29507755]; YAP1 (BioGRID) [PMID 31501420]; ZBTB18 (IntAct) [PMID 35800763]; ZDHHC5 (IntAct) [PMID 31402609]; ZNF518A (IntAct/BioGRID) [PMID 27705803].
GNG12 is in a complex with GNAI1 (CORUM) [PMID 25733868]; GNAS (CORUM) [PMID 25733868]; GNB1 (CORUM) [PMID 25733868]; GNB2 (CORUM) [PMID 25733868]; GNB3 (CORUM) [PMID 25733868]; GNB4 (CORUM) [PMID 25733868]; GNB5 (CORUM) [PMID 25733868].